Organism: Homo sapiens
Source: miEAA, NPInter mature

microRNAs (79):
hsa-miR-103b, hsa-miR-1183, hsa-miR-1225-3p, hsa-miR-1228-3p, hsa-miR-1233-3p, hsa-miR-1257, hsa-miR-126-3p, hsa-miR-127-3p, hsa-miR-1287-5p, hsa-miR-1299, hsa-miR-1305, hsa-miR-132-3p, hsa-miR-1322, hsa-miR-135a-3p, hsa-miR-181c-3p, hsa-miR-1909-3p, hsa-miR-200b-3p, hsa-miR-200c-3p, hsa-miR-20b-3p, hsa-miR-21-3p, hsa-miR-212-3p, hsa-miR-22-3p, hsa-miR-25-3p, hsa-miR-296-3p, hsa-miR-29b-1-5p,
hsa-miR-3128, hsa-miR-3155a, hsa-miR-3158-3p, hsa-miR-3183, hsa-miR-3186-3p, hsa-miR-3199, hsa-miR-329-3p, hsa-miR-33a-3p, hsa-miR-345-5p, hsa-miR-34a-3p, hsa-miR-34b-3p, hsa-miR-34c-3p, hsa-miR-362-3p, hsa-miR-365a-3p, hsa-miR-376a-3p, hsa-miR-376b-3p, hsa-miR-4251, hsa-miR-429, hsa-miR-4307, hsa-miR-4314, hsa-miR-4323, hsa-miR-4329, hsa-miR-449a, hsa-miR-449b-3p, hsa-miR-449c-3p,
hsa-miR-485-3p, hsa-miR-489-3p, hsa-miR-514a-3p, hsa-miR-514b-3p, hsa-miR-518c-3p, hsa-miR-520f-3p, hsa-miR-539-5p, hsa-miR-542-3p, hsa-miR-548a-3p, hsa-miR-548e-3p, hsa-miR-548f-3p, hsa-miR-548g-3p, hsa-miR-548x-3p, hsa-miR-556-3p, hsa-miR-558, hsa-miR-576-3p, hsa-miR-589-3p, hsa-miR-590-3p, hsa-miR-593-3p, hsa-miR-617, hsa-miR-619-3p, hsa-miR-642a-5p, hsa-miR-648, hsa-miR-659-3p, hsa-miR-760,
hsa-miR-766-3p, hsa-miR-892b, hsa-miR-9-3p, hsa-miR-944

microRNA set: TGFBI
